MPPE1 (Homo sapiens): relations recorded in MSigDB transcription factor motif sets

MPPE1 has its expression controlled by LEF1; MSX1.